Organism: Homo sapiens
Source: Rat Genome Database disease ontology annotations
Evidence codes: IAGP association of genotype and phenotype

Genes annotated directly (1):
- SHROOM4 (shroom family member 4): IAGP from ClinVar; IAGP from ClinVar PMID:16249884; IAGP from ClinVar PMID:25741868

Disease: Stocco Dos Santos type X-linked intellectual disability
A syndromic X-linked intellectual disability characterized by severe intellectual disability, hyperactivity, language delay, congenital hip luxation, short stature, kyphosis and recurrent respiratory infections that has material basis in mutation in the SHROOM4 gene on chromosome Xp11.22.
Identifier: DOID:0112126
Synonyms: mental retardation, Stocco dos Santos type; MRXSDS; SDSX; Stocco dos Santos Syndrome; Stocco dos Santos X-linked mental retardation syndrome; syndromic X-linked intellectual developmental disorder, Stocco dos Santos type
Parent terms: is a syndromic X-linked intellectual disability; is a syndrome
